GeneRIF Biological Term Annotations
Organism: Homo sapiens
Source: Harmonizome
Statements describing functions of genes distilled from biomedical publications

## drb11501
Genes: HLA-DQB1, HLA-DRA, HLA-DRB1, HLA-DRB5, MBP, NEWENTRY

## dyt1
Genes: PRKRA, SGCE, SLC6A3, THAP1, TOR1A, TOR1AIP2

## adomain
Genes: COL9A1, ITGA5, ITGB1, ITGB3, KCNQ4, MATN3

## dgtp
A purine 2'-deoxyribonucleoside 5'-triphosphate having guanine as the nucleobase. (Chemical Entities of Biological Interest Ontology, CHEBI_16497)
Genes: NUDT1, NUDT15, NUDT5, POLB, REV1, SAMHD1

## nortriptyline
An organic tricyclic compound that is 10,11-dihydro-5H-dibenzo[a,d][7]annulene substituted by a 3-(methylamino)propylidene group at position 5. It is an active metabolite of amitriptyline. (Chemical Entities of Biological Interest Ontology, CHEBI_7640)
Genes: ABCB1, CYP2D6, GCHFR, GNB3, ORM1, SLC6A4

## nanjing
Genes: ADIPOQ, CFTR, COMT, CYP1A1, CYP1B1, TNFSF10

## cyp19a
Genes: CYP19A1, FOXL2, SRD5A1, SRD5A2, STAR

## krebs
Genes: DLST, FH, SDHA, SDHB, SDHC, SDHD

## monoamines
Genes: SLC18A2, SLC22A2, SLC22A3, SLC29A4, SLC6A2, SNCA

## fulminans
Genes: PROC, SERPINA1, SERPINF2, VDR

## deguelin
An isoflavanone that has formula C23H22O6. (Chemical Entities of Biological Interest Ontology, CHEBI_4357)
Genes: BIRC7, IGFBP3, NUP88, NUP98, STAT3, XIAP

## annotation
Genes: BRCA2, CFTR, CHCHD10, DBI, HGF, MEIS1

## clasp
Genes: CCKAR, CCKBR, CLASP1, CLASP2, ITGA2B, ITGB3

## ohtahara
Genes: ARX, CASK, KCNT1, PIGQ, SCN2A, STXBP1

## p00058
Genes: AGTR2, CXCR4, DNMT1, DNMT3A, DNMT3B, PIK3CA

## hri
Genes: EIF2AK1, EIF2S1, ELK1, HSP90AA1, RNASE1, RNH1

## cblvav
Genes: CBL, CR2, CRKL, PIK3R1, SYK, VAV1

## oglucuronide
Genes: UGT1A1, UGT1A10, UGT1A7, UGT1A8, UGT1A9, UGT2B15

## cortisone
A C21-steroid that is pregn-4-ene substituted by hydroxy groups at positions 17 and 21 and oxo group at positions 3, 11 and 20. (Chemical Entities of Biological Interest Ontology, CHEBI_16962)
Genes: H6PD, HSD11B1, HSD11B2, NR3C1, NR3C2

## fibrocartilage
Genes: COL18A1, MAPK14, MMP13, MMP3, NFKB1, PTGS2

## drove
Genes: EIF4EBP1, EIF4G1, LRP5, NFKB1, TLR3, TSLP

## lichenoid
Genes: CXCR3, FGFR3, HRAS, KRAS, PIK3CA, PTGS2

## slc28a2
solute carrier family 28 (concentrative nucleoside transporter), member 2.  (NCBI Entrez Gene Database, 9153)
Genes: CYP27B1, IFNL3, ITPA, SLC28A1, SLC28A2, SLC28A3

## muskelin
Genes: ARMC8, CDK5R2, MAEA, MKLN1, RANBP9, RMND5A

## pi34p2
Genes: AKT1, INPP4B, INPP5D, NOX5, RAPH1, SH3PXD2A

## lopinavir
Genes: ABCB1, ABCC1, ABCC2, RNASEL, SLCO1B1

## nucleosides
Genes: ADORA1, SLC28A3, SLC29A1, SLC29A2, TK1, UCK2

## aktactive
Genes: AKT1, CHUK, ENTPD5, IKBKB, MTOR, PTEN

## krasdriven
Genes: PAK1, CXCL8, PAK4, HRAS, KRAS, NRAS

